# arachidonate secretion

Organism: Xenopus laevis
Source: Gene Ontology annotations
Aspect: biological process
Evidence codes: IEA electronic annotation

The controlled release of arachidonic acid from a cell or a tissue.

Genes annotated directly: acts upstream of or within, IEA (6):
- pla2g1bl.L (phospholipase A2 group IB like L homeolog)
- pla2g12b.L (phospholipase A2 group XIIB L homeolog)
- pla2g12a.S (phospholipase A2 group XIIA S homeolog)
- pla2g2e.S (phospholipase A2 group IIE S homeolog)
- pla2g1b.L (phospholipase A2 group IB L homeolog)
- pla2g12b.S (phospholipase A2 group XIIB S homeolog)

Identifier: GO:0050482
Synonyms: arachidonic acid secretion
Parent terms: is a icosanoid secretion; is a arachidonate transport
